microRNA set: GO0040029 regulation of gene expression epigenetic
Species: Homo sapiens
Database: miEAA, miRWalk GO mature

microRNAs (24):
- hsa-let-7a-5p
- hsa-let-7b-5p
- hsa-let-7c-5p
- hsa-let-7d-5p
- hsa-let-7e-5p
- hsa-let-7f-5p
- hsa-miR-100-5p
- hsa-miR-122-5p
- hsa-miR-1229-3p
- hsa-miR-151a-3p
- hsa-miR-16-5p
- hsa-miR-192-5p
- hsa-miR-193b-3p
- hsa-miR-196a-5p
- hsa-miR-21-5p
- hsa-miR-215-5p
- hsa-miR-24-3p
- hsa-miR-30a-5p
- hsa-miR-30b-5p
- hsa-miR-423-3p
- hsa-miR-505-5p
- hsa-miR-615-3p
- hsa-miR-92b-3p
- hsa-miR-98-5p
